Organism: Schizosaccharomyces pombe
Source: PomBase single-locus phenotype annotations

Genes whose perturbation gives this phenotype (1):
- mcs4 (response regulator Mcs4): mcs4-D412N (amino_acid_mutation, Not assayed or wild type, Western blot assay) PMID:11179424

Phenotype: normal protein phosphorylation during cellular response to 4-nitroquinoline N-oxide
A cellular process phenotype observed in the vegetative growth phase of the life cycle in which the phosphorylation of one or more specific proteins is normal (i.e. indistinguishable from wild type) during a cellular response to 4-nitroquinoline N-oxide.
Identifier: FYPO:0006169
Synonyms: normal protein phosphorylation during cellular response to 4-nitroquinoline N-oxide during vegetative growth; normal protein phosphorylation during cellular response to 4-NQO; normal protein phosphorylation during cellular response to 4NQO
Parent terms: is a normal protein phosphorylation during vegetative growth
